# negative regulation of mast cell differentiation (GO:0060377)

Organism: Homo sapiens
Source: miEAA, GO Annotations indirect mature

microRNAs (15):
- hsa-miR-585-5p
- hsa-miR-423-3p
- hsa-miR-3130-5p
- hsa-miR-4482-5p
- hsa-miR-29b-3p
- hsa-miR-601
- hsa-miR-183-5p
- hsa-miR-6871-3p
- hsa-miR-200c-3p
- hsa-miR-29c-3p
- hsa-miR-500b-3p
- hsa-miR-142-3p
- hsa-miR-5682
- hsa-miR-29a-3p
- hsa-miR-4764-3p
